# conversion of seryl-tRNAsec to selenocys-tRNAsec

Organism: Canis lupus familiaris
Source: Gene Ontology annotations
Aspect: biological process
Evidence codes: IEA electronic annotation

The modification process that results in the conversion of serine, carried by a specialized tRNA(ser) (which can read a UGA anticodon), to selenocysteine.

Genes annotated directly (1):
- SEPSECS (Sep (O-phosphoserine) tRNA:Sec (selenocysteine) tRNA synthase): involved in, IEA

Identifier: GO:0001717
Parent terms: is a charged-tRNA amino acid modification
